Organism: Homo sapiens
Source: miEAA, NPInter precursor

microRNAs (2):
hsa-mir-320a, hsa-mir-6766

microRNA set: DCAF11
